Compound: doxifluridine
Species: Homo sapiens
Database: DSigDB
Evidence: text mining of abstracts

Genes named with it (2):
- DPYS (dihydropyrimidinase): PMID 23229803, 24100378, 23232805, 22480411, 20035722
- LCN1 (lipocalin 1): PMID 23608802, 23229803, 21915635, 23691439, 23691439, 22076074
